Organism: Homo sapiens
Source: Enrichr library DepMap WG CRISPR Screens Sanger CellLines 2019
Set type: genes whose CRISPR knockout reduces the fitness of a cancer cell line
Resource: https://depmap.org/

Genes (562):
AARS2, ACACA, ACIN1, ACO1, ACSL4, ACSL5, ACTB, ACTR1A, ACTR3C, ACTR8, ACTRT3, ADAMTS3, ADAT3, AIRIM, AKAP13, ALDH9A1, ALG5, AMD1, ANKRD11, ANKRD28, ANKRD36, ANKRD49, ANLN, ANP32B, ANTXRL,
ANXA8L1, APBB1IP, APRT, ARF1, ARHGAP29, ARHGEF12, ARHGEF5, ARID2, ARL1, ARL4A, ARPC2, ARPC3, ASCC1, ASCC3, ASPM, ATF4, ATF6, ATG3, ATL2, ATP13A1, ATP2B1, ATP5F1B, ATP5F1C, ATP5ME, ATP5MGL,
ATP5PB, ATP5PF, ATP5PO, ATXN7L3, BARD1, BCAP29, BIRC6, BMP2K, BORA, BRD2, BRPF3, BTAF1, BTBD7, BTD, BTF3, BUD13, C12orf75, C8orf88, CAB39, CABCOCO1, CAD, CALM2, CAND1, CCDC107, CCDC112,
CCDC12, CCDC152, CCDC174, CCDC82, CCNB1, CCNYL1, CCP110, CD3D, CD46, CDIPT, CEACAM6, CENPF, CENPT, CEP162, CEP192, CEP350, CEP85, CERS2, CFAP20, CFLAR, CHCHD3, CHIC2, CHMP5, CIRSR, CKS2,
CLASRP, CLOCK, CLUH, CNOT1, CNOT9, COG1, COG3, COG4, COG8, COPS3, COQ2, COQ4, COX19, COX20, CPD, CPSF4, CRLS1, CTAGE9, CTDNEP1, CUL1, CXCL2, CYP3A43, DCP2, DCTN4, DDX39A,
DDX3X, DDX51, DDX55, DDX60L, DENND10, DIS3, DLD, DLST, DMRTC1B, DNAJA1, DNAJC19, DNLZ, DPAGT1, DPCD, DPPA3, DRC1, DRD5, DROSHA, DSTN, DYNC2LI1, EAPP, EDC4, EEF1AKMT2, EEF1G, EFR3A,
EIF1AY, EIF2B1, EIF3H, EIF3K, EIF3L, EIF4B, EIF4E2, EIF4G1, EIF4G2, ELOVL1, EOLA1, ERBB2, ERBB3, ERCC6L, ESR1, ETFRF1, EXOC2, EXOC5, EXOSC1, F8A3, F9, FAAP24, FAM133B, FAM177A1, FAM50A,
FAM91A1, FANCI, FAR2, FDPS, FHL5, FNTB, FRG1, FRG2C, FUBP1, GABPB1, GAPDH, GAR1, GART, GATB, GEN1, GFER, GFPT1, GIGYF2, GLE1, GLRX, GLRX3, GMNN, GNB1L, GOT2, GSTM1,
GTF2H3, GTF2H4, GTF3C3, GTF3C4, GUCA1C, H2AB1, H2AC11, H2AC12, H2AC18, H2BC21, H2BC26, H2BC5, H4C11, HAPLN2, HBS1L, HEPN1, HEXIM1, HGS, HIGD2A, HIKESHI, HMGB3, HNRNPA1, HNRNPA3, HNRNPH3, HPCAL1,
HSCB, HSD17B10, HSP90B1, HSPD1, HUS1, HUWE1, HYOU1, IDH3A, IDI1, IGF1R, INO80B, INTS10, INTS12, IPMK, IRF2BP2, ISY1-RAB43, ITGB8, JMJD6, KANSL1, KDM5B, KIAA0825, KIF20A, KISS1, KLF16, KMT2A,
KPNA4, KRT8, KRTAP10-4, KRTAP10-9, KRTAP19-6, KRTAP4-12, KRTAP4-6, KRTAP4-8, KRTAP9-6, LAGE3, LAMTOR2, LCE2B, LCE3D, LIG1, LIMS4, LIN28B, LLPH, LOX, LPA, LPCAT3, LRPPRC, LSM12, LUC7L2, MAGED4, MAP1LC3B,
MAPRE1, MARS2, MATR3, MBTPS1, MBTPS2, MCL1, MCMBP, MCTS1, ME1, MED8, METTL3, METTL5, MIA2, MIS18BP1, MIX23, MNAT1, MORN2, MPHOSPH6, MRGBP, MRGPRX3, MRPL10, MRPL17, MRPL28, MRPL35, MRPL38,
MRPL40, MRPL45, MRPL46, MRPL49, MRPS28, MRPS5, MSL1, MTHFD2L, MTRR, NAA25, NACA, NAP1L1, NARS2, NCK1, NCKAP1, NDE1, NDOR1, NDUFA11, NDUFB10, NDUFC2, NEDD4L, NELFA, NFE2L3, NFRKB, NFYA,
NFYB, NHLRC2, NIT2, NOC4L, NOLC1, NOMO1, NONO, NOP9, NRAS, NRDC, NSMCE1, NSMCE2, NSMCE3, NSMCE4A, NSRP1, NT5C3A, NUMA1, NUP35, NUP42, NUP58, NXF1, NXF2, NXT1, OCIAD1, ODF1,
OGDH, OIP5, ORC5, OSBP, OSTF1, OXA1L, PARL, PAXBP1, PCDHA8, PCM1, PCMTD1, PCNT, PDAP1, PDE12, PDE7A, PELO, PEX5, PFAS, PFDN4, PFDN5, PFN1, PGAM1, PGK1, PI4KA, PIGK,
PIGS, PIH1D2, PIM1, PITRM1, PLS3, PNISR, PNMA6A, POLE3, POLR1D, POLR2M, POT1, PPIE, PPIL1, PPP1CA, PPP1R15B, PPP3R1, PPP6R3, PPRC1, PRAC1, PRG4, PRKACA, PRKAG2, PRP4K, PRPF39, PRRC2A,
PRRC2C, PSMD8, PSMF1, PSMG1, PSMG2, PTP4A1, PTPA, QRSL1, RAB6A, RAB7A, RABL3, RAD9A, RAET1L, RALBP1, RAP1B, RBM10, RBM48, RDM1, REV3L, RGPD1, RGPD2, RIC1, RMND1, RNASEK, RNF212B,
RNF4, RNF40, RPAIN, RPN1, RPN2, RPRD2, RPS19BP1, RRAGA, RRAGC, RRP36, RTCB, RTTN, SART1, SASS6, SCAP, SDHB, SEC11A, SEC16A, SEC61B, SFSWAP, SGCB, SKA3, SLC25A33, SLC25A38, SLC25A5,
SLC3A2, SMG7, SNAP23, SNAPIN, SNRNP48, SNRPC, SNX9, SOD2, SOFU1, SOX9, SPAG5, SPICE1, SPPL3, SPRR2G, SRF, SRP14, SRPRB, SRSF6, STIL, STRIP1, STX4, STXBP3, SUGT1, SUMO2, SVBP,
SYCP1, SYT15, SYVN1, TAF13, TAF1D, TAF5, TAFAZZIN, TBCC, TBP, TDRKH, TEAD4, TEFM, TFB2M, TFDP1, TFPT, THUMPD1, TIGD4, TM9SF2, TMED2, TMEM184C, TMEM242, TMEM243, TMEM258, TMEM69, TMSB15A,
TOMM20, TPRKB, TRA2B, TRAIP, TRAM1L1, TRAPPC13, TRIM49, TRMT10C, TRNAU1AP, TRPM7, TTC19, TTF1, TUBB2B, TUBB4B, TUBG2, TUFM, TUT7, TXNRD1, UBA6, UBE2G2, UBE2S, UCHL5, UGT1A5, UPK3BL1, UQCRB,
USP15, USP8, UTP23, VDAC2, VNN2, VPS13D, VPS35, VPS50, VPS52, VPS54, WDR46, WDR7, WWTR1, XAGE3, XPO5, XPO6, XRCC2, XRCC3, XRN1, YAP1, YARS2, YY1, ZBED11, ZBTB26, ZC3H13,
ZC3H18, ZMAT5, ZNF212, ZNF431, ZNF559, ZNF730, ZNF823, ZNF85, ZNHIT3, ZNHIT6, ZRANB2, ZSCAN4

Gene set: PEO1
